# phenotypic switching: abnormal

Organism: Candida albicans SC5314
Source: Candida Genome Database phenotype annotations

The ability to undergo a reversible change from one distinct phenotype to another, resulting from changes in gene expression rather than from mutation. Cells in a specific phenotypic state have a distinct cellular morphology, which may be reflected in distinct colony morphology and different cellular properties, such as the ability to mate. A well-known example of phenotypic switching is the white-opaque switch of Candida albicans.

Genes whose perturbation gives this phenotype (49):
- CAALFM_C114200WA (uncharacterized protein): null, homozygous diploid, classical genetics, altered frequency of white-opaque switching PMID:32487674
- CAALFM_C300570CA (phosphatase): null, homozygous diploid, classical genetics, altered frequency of white-opaque switching PMID:32487674
- CAALFM_C402720CA (uncharacterized protein): null, homozygous diploid, classical genetics, altered frequency of white-opaque switching PMID:32487674
- CAALFM_CR06450WA (polynucleotide 5'-hydroxyl-kinase): null, homozygous diploid, classical genetics, altered frequency of white-opaque switching PMID:32487674
- CCN1 (Ccn1p): null, homozygous diploid, classical genetics, altered frequency of white-opaque switching PMID:32487674
- CEK1 (mitogen-activated serine/threonine-protein kinase): null, homozygous diploid, classical genetics, altered frequency of white-opaque switching PMID:32487674
- CHT2 (GPI-linked chitinase CHT2): null, homozygous diploid, classical genetics, altered frequency of white-opaque switching PMID:32487674
- CIP1 (Cip1p): null, homozygous diploid, classical genetics, altered frequency of white-opaque switching PMID:32487674
- CTA9 (Cta9p): null, homozygous diploid, classical genetics, altered frequency of white-opaque switching PMID:32487674
- CZF1 (Zn(II)2Cys6 transcription factor CZRF1): null, homozygous diploid, classical genetics, decreased induction of white-to-opaque switching under anaerobic conditions PMID:18551173
- DCK1 (guanine nucleotide exchange factor DCK1): null, homozygous diploid, classical genetics, altered frequency of white-opaque switching PMID:32487674
- ECE1 (candidalysin): null, homozygous diploid, classical genetics, altered frequency of white-opaque switching PMID:32487674
- EFG1 (KilA-N domain-containing central transcriptional regulator EFG1): repressible, heterozygous diploid, classical genetics, opaque-like phenotype is produced in a strain background not known to undergo white-opaque switching PMID:10456912; reduction of function, homozygous diploid, classical genetics, increased white-to-opaque switching and decreased opaque-to-white switching PMID:36662710; null, homozygous diploid, classical genetics, mutant shows reversible phenotypic switching between white, opaque, gray, and rod cells depending on PMID:38887798
- GPA2 (guanine nucleotide-binding protein subunit alpha): null, homozygous diploid, classical genetics, altered frequency of white-opaque switching PMID:32487674
- HSL1 (protein kinase): null, homozygous diploid, classical genetics, altered frequency of white-opaque switching PMID:32487674
- HWP1 (adhesin factor HWP1): null, homozygous diploid, classical genetics, altered frequency of white-opaque switching PMID:32487674
- HXK1 (hexokinase 1): null, homozygous diploid, classical genetics, mutants acquire white-gray-opaque tristable switching competence PMID:27153757
- IFF6 (Iff6p): null, homozygous diploid, classical genetics, altered frequency of white-opaque switching PMID:32487674
- KEX2 (kexin): null, homozygous diploid, classical genetics, altered frequency of white-opaque switching PMID:32487674
- MED1 (Med1p): null, homozygous diploid, classical genetics PMID:23873866
- MED15 (Med15p): null, homozygous diploid, classical genetics PMID:23873866
- MED16 (Med16p): null, homozygous diploid, classical genetics PMID:23873866
- MED20 (Med20p): null, homozygous diploid, classical genetics PMID:23873866
- MED3 (Med3p): null, homozygous diploid, classical genetics PMID:23873866
- MED5 (Med5p): null, homozygous diploid, classical genetics PMID:23873866
- MED9 (Med9p): null, homozygous diploid, classical genetics PMID:23873866
- MSB2 (Msb2p): null, homozygous diploid, classical genetics, altered frequency of white-opaque switching PMID:32487674
- MTLA1 (Mtla1p): misexpression, homozygous diploid, classical genetics, expression in opaque MTLalpha homozygote cells induces opaque-to-white switching PMID:16087738; null, homozygous diploid, classical genetics, repression of white-to-opaque switching is lost PMID:14622594
- MTLALPHA2: null, homozygous diploid, classical genetics, repression of white-to-opaque switching is lost PMID:14622594
- NBN1 (histone acetyltransferase): null, homozygous diploid, classical genetics, increased frequency of white-to-opaque switching PMID:25862154
- NMD5 (Nmd5p): null, homozygous diploid, classical genetics, altered frequency of white-opaque switching PMID:32487674
- OPY2 (Opy2p): null, homozygous diploid, classical genetics, altered frequency of white-opaque switching PMID:32487674
- PCL5 (Pcl5p): null, homozygous diploid, classical genetics, altered frequency of white-opaque switching PMID:32487674
- PEP12 (SNAP receptor): null, homozygous diploid, classical genetics, altered frequency of white-opaque switching PMID:32487674
- PHO15 (4-nitrophenylphosphatase): null, homozygous diploid, classical genetics, altered frequency of white-opaque switching PMID:32487674
- PKH1: null, homozygous diploid, classical genetics, altered frequency of white-opaque switching PMID:32487674
- PRK1 (serine/threonine protein kinase): null, homozygous diploid, classical genetics, altered frequency of white-opaque switching PMID:32487674
- PTC1 (type 2C protein phosphatase): null, homozygous diploid, classical genetics, altered frequency of white-opaque switching PMID:32487674
- SIT4 (type 2A-related serine/threonine-protein phosphatase): null, homozygous diploid, classical genetics, altered frequency of white-opaque switching PMID:32487674
- SLD1 (Sld1p): null, homozygous diploid, classical genetics, altered frequency of white-opaque switching PMID:32487674
- SPF1 (ion-transporting P-type ATPase): null, homozygous diploid, classical genetics, altered frequency of white-opaque switching PMID:32487674
- SRB8 (Srb8p): null, homozygous diploid, classical genetics PMID:23873866
- SSN3 (cyclin-dependent serine/threonine protein kinase): null, homozygous diploid, classical genetics, altered frequency of white-opaque switching PMID:32487674
- SSU81 (osmosensor): null, homozygous diploid, classical genetics, altered frequency of white-opaque switching PMID:32487674
- SWR1 (chromatin-remodeling protein): null, homozygous diploid, classical genetics, increased frequency of white-to-opaque switching PMID:25862154; null, homozygous diploid, classical genetics, in 20% CO2 stimulation at 25 deg C, mutant opaque cells are abnormally elongated PMID:40988556
- TUS1 (Rho family guanine nucleotide exchange factor): null, homozygous diploid, classical genetics, altered frequency of white-opaque switching PMID:32487674
- WOR1 (transcription factor WOR1): misexpression, heterozygous diploid, classical genetics, induction in white MTLa homozygotes causes white-to-opaque switching PMID:16950924; misexpression, heterozygous diploid, classical genetics, induction in opaque cells inhibits heat-induced opaque-to-white switching PMID:16950924
- WOR2 (Zn(II)2Cys6 transcription factor WOR2): null, homozygous diploid, classical genetics, defect in maintenance of opaque state PMID:17880264
- YAF9 (Yaf9p): null, homozygous diploid, classical genetics, in 20% CO2 stimulation at 25 deg C, mutant opaque cells are abnormally elongated PMID:40988556
